BHY
Homo sapiens, Harmonizome dataset GDSC Cell Line Gene Expression Profiles

Oral squamous cell carcinoma cell line. (BRENDA Tissue and Enzyme Source Ontology, BTO_0004588)

Set type: cell line
Association: gene-cell line associations by differential expression of gene across cell lines
Measurement: gene expression by microarray

High expression (112):
- POLM (DNA polymerase mu)
- GLMN (glomulin)
- LRRC8D (leucine rich repeat containing 8 VRAC subunit D)
- SEC14L2 (SEC14 like lipid binding 2)
- FYB1 (FYN binding protein 1)
- GTF2B (general transcription factor IIB)
- RSF1 (remodeling and spacing factor 1)
- P2RY6 (pyrimidinergic receptor P2Y6)
- DHCR7 (7-dehydrocholesterol reductase)
- AP3S1 (adaptor related protein complex 3 subunit sigma 1)
- RTCA (RNA 3'-terminal phosphate cyclase)
- DNTTIP2 (deoxynucleotidyltransferase terminal interacting protein 2)
- HSD17B3 (hydroxysteroid 17-beta dehydrogenase 3)
- PDZD2 (PDZ domain containing 2)
- ATG12 (autophagy related 12)
- MAP3K9 (mitogen-activated protein kinase kinase kinase 9)
- FGFBP1 (fibroblast growth factor binding protein 1)
- CAB39 (calcium binding protein 39)
- RWDD3 (RWD domain containing 3)
- PPP4R4 (protein phosphatase 4 regulatory subunit 4)
- TRIM5 (tripartite motif containing 5)
- SLC25A24 (solute carrier family 25 member 24)
- MICALL1 (MICAL like 1)
- RDH11 (retinol dehydrogenase 11)
- F3 (coagulation factor III, tissue factor)
- BCAR3 (BCAR3 adaptor protein, NSP family member)
- TLL2 (tolloid like 2)
- PSPH (phosphoserine phosphatase)
- MYO1B (myosin IB)
- TMEM40 (transmembrane protein 40)
- SP100 (SP100 nuclear body protein)
- NDUFC2 (NADH:ubiquinone oxidoreductase subunit C2)
- NKX3-1 (NK3 homeobox 1)
- IL1B (interleukin 1 beta)
- THAP12 (THAP domain containing 12)
- ALG8 (ALG8 alpha-1,3-glucosyltransferase)
- WDR70 (WD repeat domain 70)
- HOMER3 (homer scaffold protein 3)
- BRIX1 (biogenesis of ribosomes BRX1)
- DHRS7 (dehydrogenase/reductase 7)
- CREG1 (cellular repressor of E1A stimulated genes 1)
- KRT9 (keratin 9)
- DLG1 (discs large MAGUK scaffold protein 1)
- EPC1 (enhancer of polycomb 1)
- DPYD (dihydropyrimidine dehydrogenase)
- SGMS1 (sphingomyelin synthase 1)
- LHX5 (LIM homeobox 5)
- RHCG (Rh family C glycoprotein)
- N4BP1 (NEDD4 binding protein 1)
- ITCH (itchy E3 ubiquitin protein ligase)
- TRIM32 (tripartite motif containing 32)
- PDGFB (platelet derived growth factor subunit B)
- LUZP1 (leucine zipper protein 1)
- AGL (amylo-alpha-1,6-glucosidase and 4-alpha-glucanotransferase)
- RANGAP1 (Ran GTPase activating protein 1)
- RRAS2 (RAS related 2)
- SYCP1 (synaptonemal complex protein 1)
- IFIT1 (interferon induced protein with tetratricopeptide repeats 1)
- SDF2 (stromal cell derived factor 2)
- AFAP1 (actin filament associated protein 1)
- LAMC2 (laminin subunit gamma 2)
- HCAR3 (hydroxycarboxylic acid receptor 3)
- FRYL (FRY like transcription coactivator)
- RIGI (RNA sensor RIG-I)
- LOC642236
- SIRPB1 (signal regulatory protein beta 1)
- GOLPH3 (golgi phosphoprotein 3)
- IL1A (interleukin 1 alpha)
- FGF16 (fibroblast growth factor 16)
- PTHLH (parathyroid hormone like hormone)
- CDH3 (cadherin 3)
- WNT7A (Wnt family member 7A)
- HSD17B2 (hydroxysteroid 17-beta dehydrogenase 2)
- P2RY2 (purinergic receptor P2Y2)
- BLCAP (BLCAP apoptosis inducing factor)
- CCN5 (cellular communication network factor 5)
- TARS1 (threonyl-tRNA synthetase 1)
- SAMD9 (sterile alpha motif domain containing 9)
- OAS3 (2'-5'-oligoadenylate synthetase 3)
- SIRPG (signal regulatory protein gamma)
- FASTKD3 (FASTK mitochondrial RNA regulator 3)
- KIR3DL3 (killer cell immunoglobulin like receptor, three Ig domains and long cytoplasmic tail 3)
- HMGCS1 (3-hydroxy-3-methylglutaryl-CoA synthase 1)
- MTAP (methylthioadenosine phosphorylase)
- ID1 (inhibitor of DNA binding 1)
- VEGFC (vascular endothelial growth factor C)
- ADORA2B (adenosine A2b receptor)
- SLC25A28 (solute carrier family 25 member 28)
- IRX4 (iroquois homeobox 4)
- GBP1 (guanylate binding protein 1)
- ACYP2 (acylphosphatase 2)
- SCGB1A1 (secretoglobin family 1A member 1)
- XDH (xanthine dehydrogenase)
- DIPK1A (divergent protein kinase domain 1A)
- ACTR10 (actin related protein 10)
- SLC1A3 (solute carrier family 1 member 3)
- IFIT2 (interferon induced protein with tetratricopeptide repeats 2)
- CLP1 (cleavage factor polyribonucleotide kinase subunit 1)
- PLSCR1 (phospholipid scramblase 1)
- SNX7 (sorting nexin 7)
- MRPS30 (mitochondrial ribosomal protein S30)
- SLC35A3 (solute carrier family 35 member A3)
- KRT17 (keratin 17)
- SERPINA1 (serpin family A member 1)
- MMP1 (matrix metallopeptidase 1)
- TMEM41B (transmembrane protein 41B)
- RSAD2 (radical S-adenosyl methionine domain containing 2)
- PDPN (podoplanin)
- TRIM22 (tripartite motif containing 22)
- SLC29A3 (solute carrier family 29 member 3)
- GJB5 (gap junction protein beta 5)
- BTBD8 (BTB domain containing 8)

Low expression (137):
MBTPS1 IGFALS GPM6B COX4I1 TRAPPC2L PPP6R1 COX5B MAPK8IP2 TNS1 DECR2 KAT7 DPM3 ZNF428 CDK11A EEF1A2 USP27X ALPK1 PMF1 FXR2 CBS AGMAT FKBPL CHD5 BLOC1S1 FARP1
OAZ3 COQ8A ASIC3 SYNE1 HELZ OTUD3 NDUFS2 SLIT1 THADA LONP1 UBTF PRUNE2 COPZ1 ADH7 CSDE1 ZNF276 SSX3 JADE1 TRAPPC8 PCDHGB5 USP16 ATF5 TCF25 ADAP2 PRKAA2
PTGER3 ATP5MC2 PDGFRL KCNS1 PMVK VASH2 DCAF8 HGFAC MYB BRD8 SNRNP200 SLC16A4 DRC8 CYP17A1 KIF26B USP9X IQSEC1 POLR3D POU2F1 FOLR1 ASPSCR1 TXNL4A PRPH NFYA MRPS27
KLHDC4 ACHE SPTBN2 LFNG MRM3 NDUFB11 CTDP1 SCMH1 ULK2 XPO6 CPSF1 ATP5F1A KCNH6 CIDEC RNPEP MAG LANCL2 SF3B5 BTN1A1 CSF2RA SEPHS1 PHKG2 RAB11FIP2 ENO3 ARF1
GIGYF2 ALDH9A1 CLTC MAP2K5 HSD17B10 LMBR1L PDZRN4 AMH ZNF444 IPO9 SS18 RPL27A HP FGFR1 CENPI CACNA1C ABHD10 RRAGD MGAT4C SELPLG TSR2 DENND1A CLDN15 CLPP RANBP3
APRT ERMAP WFDC8 SAE1 SSTR3 ARHGAP19 ENTPD1 COL6A2 RBM15 PDSS2 EPHB6 UGT2B15
